# Relaxin receptors

Organism: Homo sapiens
Source: Harmonizome dataset Reactome Pathways 2014
Set type: pathway

Genes (8):
INSL3, INSL5, RLN2, RLN3, RXFP1, RXFP2, RXFP3, RXFP4

Link: http://www.reactome.org/PathwayBrowser/#/R-HSA-444821
